Organism: Homo sapiens
Source: DisGeNET, all sources
Class: Disease or Syndrome

Score below 0.1, mostly text-mined (8):
MBL2, BCL6, C3, FLVCR2, IL2, ILF3, CNTN2, MBL3P

Disease: HTLV Infections
UMLS: C0242338
